Organism: Danio rerio
Source: FishEnrichr library GO Cellular Component 2018
Set type: genes annotated to a Gene Ontology cellular component

Genes (36):
- rrp9 (ribosomal RNA processing 9, U3 small nucleolar RNA binding protein)
- fbl (fibrillarin rRNA 2'-O-methyltransferase)
- utp20 (UTP20 small subunit processome component)
- utp3 (UTP3 small subunit processome component)
- utp11 (UTP11 small subunit processome component)
- utp6 (UTP6 small subunit processome component)
- fbxw11a (F-box and WD repeat domain containing 11a)
- wdr46 (WD repeat domain 46)
- utp23 (UTP23 small subunit processome component)
- tbl3 (transducin beta like 3)
- pwp2h (PWP2 small subunit processome component)
- fbxw11b (F-box and WD repeat domain containing 11b)
- rps7 (ribosomal protein S7)
- nol6 (nucleolar protein 6 (RNA-associated))
- utp4 (UTP4 small subunit processome component)
- wdr3 (WD repeat domain 3)
- nop56 (NOP56 ribonucleoprotein homolog)
- emg1 (EMG1 N1-specific pseudouridine methyltransferase)
- noc4l (nucleolar complex associated 4 homolog)
- utp18 (UTP18 small subunit processome component)
- dcaf13 (ddb1 and cul4 associated factor 13)
- si:dkey-251i10
- pdcd11 (programmed cell death 11)
- utp25 (UTP25 small subunit processor component)
- mphosph10 (M-phase phosphoprotein 10 (U3 small nucleolar ribonucleoprotein))
- snu13b (SNU13 homolog, small nuclear ribonucleoprotein b (U4/U6.U5))
- imp4 (IMP U3 small nucleolar ribonucleoprotein 4)
- heatr1 (HEAT repeat containing 1)
- fcf1 (FCF1 rRNA-processing protein)
- nol10 (nucleolar protein 10)
- krr1 (KRR1 small subunit processome component homolog)
- snu13a (SNU13 homolog, small nuclear ribonucleoprotein a (U4/U6.U5))
- wdr36 (WD repeat domain 36)
- nop58 (NOP58 ribonucleoprotein homolog (yeast))
- ngdn (neuroguidin, EIF4E binding protein)
- imp3 (IMP U3 small nucleolar ribonucleoprotein 3)

Gene list: small-subunit processome (GO:0032040)
